# Activation of NOXA and translocation to mitochondria

Organism: Homo sapiens
Source: miEAA, miRPathDB Reactome mature

microRNAs (20):
hsa-miR-185-5p, hsa-miR-380-3p, hsa-miR-5693, hsa-miR-20a-5p, hsa-miR-379-3p, hsa-miR-331-3p, hsa-miR-622, hsa-miR-330-3p, hsa-miR-5003-5p, hsa-miR-27a-3p, hsa-miR-6502-3p, hsa-miR-125b-5p, hsa-miR-4495, hsa-miR-106a-5p, hsa-miR-223-3p, hsa-miR-411-3p, hsa-miR-24-3p, hsa-miR-6760-5p, hsa-miR-193a-3p, hsa-miR-587
